TMEM64 (Homo sapiens): relations recorded in curated interaction databases

TMEM64 interacts with AGO2 (BioGRID) [PMID 19167051]; ANLN (BioGRID) [PMID 31586073]; HEXIM1 (BioGRID) [PMID 29845934]; LARP7 (BioGRID) [PMID 29845934].